acylglycerol kinase activity
Rattus norvegicus, Gene Ontology annotations

Catalysis of the reaction: ATP + acylglycerol = ADP + acyl-sn-glycerol 3-phosphate.

Identifier: GO:0047620
Parent terms: is a kinase activity; is a phosphotransferase activity, alcohol group as acceptor
Aspect: molecular function
Evidence codes: IEA electronic annotation; ISO sequence orthology

Genes annotated directly (2):
- Agk (acylglycerol kinase): enables, IEA; ISO
- Dgka (diacylglycerol kinase, alpha): enables, IEA
